Organism: Homo sapiens
Source: CellMarker 2.0
Tissue: Heart
Condition: normal

Marker genes (13):
- CALD1 (caldesmon 1): company (PMID )
- MLNR (motilin receptor): reported as GPR38; company (PMID )
- RGS5 (regulator of G protein signaling 5): experiment (PMID 35258704)
- Histamine H2 R: company (PMID )
- Hexim 1: company (PMID )
- alpha-smooth muscle actin: company (PMID )
- SYNPO2 (synaptopodin 2): experiment (PMID 33040646)
- MYH11 (myosin heavy chain 11): experiment (PMID 32971526, 33682422)
- VE-Cadherin: company (PMID )
- TAGLN (transgelin): company (PMID ); experiment (PMID 33928785, 35258704)
- ACTA2 (actin alpha 2, smooth muscle): experiment (PMID 32971526, 33928785)
- NOTCH3 (notch receptor 3): experiment (PMID 35258704)
- Calponin 1: company (PMID )

Cell type: Smooth muscle cell, Heart
Cell Ontology: CL:0000192
Papers: Cells of the adult human heart. Nature 2020 (PMID 32971526) | Genetic Regulation of Atherosclerosis-Relevant Phenotypes in Human Vascular Smooth Muscle Cells. Circulation research 2020 (PMID 33040646) | Sex-Specific Control of Human Heart Maturation by the Progesterone Receptor. Circulation 2021 (PMID 33682422) | Unfolded Protein Response as a Compensatory Mechanism and Potential Therapeutic Target in PLN R14del Cardiomyopathy. Circulation 2021 (PMID 33928785) | Uncovering the molecular identity of cardiosphere-derived cells (CDCs) by single-cell RNA sequencing. Basic research in cardiology 2022 (PMID 35258704)
